# periventricular stratum of r1Ve

Organism: Mus musculus (genes given as human orthologs)
Source: Harmonizome dataset Allen Brain Atlas Adult Mouse Brain Tissue Gene Expression Profiles
Set type: tissue
Association: gene-tissue associations by differential expression of gene across tissues
Measurement: gene expression by in situ hybridization

High expression (1134):
PCK1, CETN2, LRFN4, ASXL1, JMJD6, TSEN15, S100A8, WAC, LRRC1, PRMT9, CWF19L2, AP5Z1, PIDD1, ATP6V1G3, BCL2L15, ID3, BACE1, ZNF217, LRIF1, NECTIN4, CAMKMT, ZFAND1, CFAP263, LRRC8A, CROT,
INKA1, FBN2, ZNF274, LRIG2, AMOTL2, MYOM2, CDKN2AIP, HELQ, CRB2, ZNF212, NAALAD2, PABPN1L, POLR1E, CYP4A11, TMEM256, NHLRC2, CD2AP, LRP2BP, APOE, COG7, CPM, LTBP3, WDTC1, SDF2, TAS2R40,
LOC101928991, WDFY2, ATXN7, TRIM14, NDUFAF4, HMGXB4, EFS, PLA2G12A, TRABD, TAL2, LPO, MYDGF, SUGT1, MED4, HSD17B12, MAGEA10, ARMH1, NAALADL2, ADGRA3, MOK, ITPR2, TSLIG3B, KAZALD1, BLNK, RFTN2,
TPT1, SNORC, MGMT, PTAFR, CST8, TBC1D9, WDR59, ATP5MG, COX10, CAPRIN1, TMEM98, RYR1, ASAH2, ALS2CL, TRPM7, POU4F2, AIFM1, RRN3, NOL12, CCND3, ELOVL7, CUL5, ERLIN2, CSAD, KRT73,
LRRC10B, IBA57, GPR39, C6orf47, SLC35E3, SCUBE2, SLC25A31, PPP1R1B, SKA2, SNX14, SYPL1, SORBS3, NCAPD2, ORAI3, HBP1, ETNK2, F5, HNRNPH2, C9orf50, PDIA6, SLC60A2, FBXW8, KRT34, EIF2AK1, CCDC25,
ZDHHC3, BRS3, DUSP12, TSPAN3, FAM227B, DBI, MRPS6, CAD, TIFA, OTX2, PRPS2, SLC22A8, NMUR1, SOCS4, UFM1, RPP14, GM2A, DGLUCY, COL4A6, SIAH2, CTNNA1, ELMO3, SLC31A1, TPP2, MIF4GD,
MBNL2, RBM14, NAT9, TXN, HIGD1B, DOK7, B3GNT3, ST8SIA1, HIBCH, PRXL2A, GTF2B, NUP37, PKLR, CHGB, PTPRC, TRAF3IP3, ZC3H12C, TULP1, ZSWIM8, NID2, TTR, TCHP, PTTG1, ZFTRAF1, GIMAP1-GIMAP5,
SERINC3, HADHA, SSTR5, SMYD4, TMEM26, TMEM255B, STOML2, CYP2C8, FREM1, KL, EPAS1, FBXO24, S100A1, CCDC121, RINT1, DELE1, PDE6H, SLC24A5, MUCL3, PKD2, MKKS, ZKSCAN5, ZBTB21, HCCS, GP1BA,
FRAT2, CLEC12B, MROH7, DMC1, C5AR1, NUAK2, MRPL37, MTA3, CEP192, NDUFA1, CHCHD10, NEK4, SLC4A5, ZBBX, ERBB3, PRSS38, FZD9, LAMTOR4, TAX1BP1, NDUFB3, SKIC2, EIF2A, RANBP10, DUSP13B, PRR15,
LTBP4, BZW2, TMEM106B, TPP1, CSNK1D, CCR7, CCSER2, HEMK1, SLC4A2, WNK1, SPG11, SERF2, CCR3, SLAIN2, DNAJA4, CFH, F13A1, FAAP20, IGFBP7, IFT88, IL6ST, ODAD3, ECH1, AK8, TRIM71,
ITGB1BP2, MFRP, SPARC, COL8A2, SOS1, ZNF12, PEBP1, KIAA1614, KCNJ10, PRKAG1, XAF1, C3orf38, MGAT3, DENR, ZFP69, BSG, MYO6, ABCC4, NDUFB6, PCF11, ODAD4, DDX56, CCDC177, TMEM94, TSC1,
TMEM151B, LOXL2, ANKIB1, SYNE2, RBM8A, RBAK, STEAP1, NEDD1, KRTDAP, GBGT1, SLC19A1, C1orf116, UQCR11, ACKR4, TCF23, MIPOL1, THSD7A, DNAJB14, RCBTB1, FKBP9, SDR9C7, BCO1, NOM1, SMPDL3A, TGFBRAP1,
PABIR1, HEXIM1, S100A3, GPR34, BCL2L11, EAF1, GAS6, RGCC, KRT5, THG1L, KCNE2, TK1, SASH1, PCDHGB5, PRDX4, ELOVL5, PLEKHM2, CEP57L1, ZNF764, KERA, FUNDC1, DRC3, TBCB, ITGB2, SLC25A33,
CPED1, CFAP53, TMEM207, ATG16L2, CYB5R1, TIMM8A, CTNNAL1, IDH3G, DAD1, LETM1, PRPF6, THOP1, FBLN7, C14orf39, PREB, MRPS18A, CXCR3, VCAM1, ZNF691, RPS10, CA14, NCBP1, CST9L, MARVELD3, SMCR8,
PPP1R14B, ATOX1, CCNO, C9orf78, KLHL26, CLIC3, DTNBP1, GPR119, CTR9, CCDC146, TBC1D1, MOB1B, GNPDA1, UBXN10, CARD9, H2AJ, SLC30A9, OGDHL, SYNE4, ACSS2, FADS2, KIAA1191, F2RL3, STXBP3, LAPTM4A,
ADAM32, TXLNA, GSTO1, H2BC4, LSMEM1, MOXD1, EMX2, CCT3, ATP1A4, SPAG8, ZNF585A, FN1, TAS2R39, KLHL9, CFAP65, CNDP2, COQ9, NRXN1, GEMIN7, GFER, PROSER1, CD37, KLHDC8B, LOXL4, GPX4,
RIBC1, CNOT2, TMEM205, PCOLCE2, PPIB, SLC25A20, ANKS1A, SIAE, RNF20, RHOBTB1, PRR32, FADS3, ITGB3BP, UBE2C, ADGRF3, TCAP, RDH5, CDC42BPG, FAM171A2, BAX, VARS2, CPEB2, PHACTR3, GREB1L, VIPAS39,
TMBIM1, TSPEAR, PTGDR2, SMIM8, ATF1, ATP5PO, TLR7, HFE, C6orf120, RPL7A, SYPL2, ORC2, NOP10, TUBE1, CDH3, RALGAPA1, FBN1, TCAIM, GEN1, SNRNP25, C3orf70, CP, ACAA2, IQGAP3, LRRC59,
P2RY1, GLP2R, FAF1, VPS50, CFAP69, MYO10, HNRNPA2B1, GAS2, DCLRE1A, RRAGB, RSL1D1, IL12RB2, GJA8, GJA3, R3HCC1L, COQ6, XPO4, BPHL, TMEM127, CIMIP5, GCKR, SETD7, NAAA, RBM47, SOD3,
CFD, CCDC157, NFAT5, PDS5B, CBLC, TMEM238, TMEM232, TNXB, PI4K2A, NDUFS1, PRDX1, CATSPER2, IQCE, ACBD5, ESAM, CKLF, RABGEF1, ABHD2, FAU, WLS, ALDH2, TNFRSF13B, SCUBE3, LONP2, CST3,
TNS2, CORO2A, PLSCR3, ELK4, LOC100130301, CDCA5, RARRES2, FCHSD2, ANKAR, NPB, MCOLN3, NEU4, VEGFD, COMMD7, DNAAF19, FAP, SVEP1, WDSUB1, LIAT1, YAP1, CHD1, IRS2, CD151, CDT1, ATP5MF,
RILP, FOXR2, TAAR2, ACER2, FANCM, DPY19L4, DOCK7, PROCR, CD28, ZNF780A, COX6B2, C18orf54, AQP1, VEGFA, CCDC122, SUCNR1, PCSK7, PTGER1, ADGRA2, APOBEC2, LCP1, ZMYM1, AGTR2, BRICD5, ADAM2,
NDUFS6, MED21, ZCWPW2, SLC12A2, CUL3, CLDN2, YAE1, PTPMT1, ROPN1L, SEMA3B, PDGFB, PIGZ, NIPAL1, ZCCHC4, ZZZ3, CBX4, GNB5, ZNF688, FSCN2, IQSEC1, SYT3, ACACB, HCFC1R1, ZNF266, FASN,
GGA2, REEP4, ZNF208, GOLPH3, LRRC14, ATP5MC1, PABPC1L, ABHD8, KIRREL1, GBF1, CITED2, TOMM40L, TMEM135, PLCH2, INTS2, NDST2, IL17D, ANXA5, EIF4G1, FERMT3, GSC, SAP130, PDHA1, MSC, DCLK1,
CFAP96, EVC2, MED23, TAF3, PAPOLB, MICAL3, CTSC, SERPINB1, TAS2R42, ARHGEF6, BCL7B, HTR2C, F9, NPAT, UBE2R2, HTR2B, MRPL4, MEP1B, TP53BP2, CFAP206, PI4K2B, RBM46, SOWAHB, CDYL, LRRC58,
C1QTNF5, TYW5, ZMAT1, PROX2, UGT2A3, TRPV4, ACOX1, FBXO40, PM20D1, PKN3, SRPRA, MYL6, RNASET2, TLR5, SPR, RAB10, FBXO36, NXN, RASSF9, EDARADD, CDH17, NDUFC1, TOP2B, RBP1, ZC4H2,
NOP14, CISD3, AP5S1, RNFT1, ZNF558, ARHGEF19, STRA6, INMT, PDCD10, TMEM169, ZFP36L1, GP2, APOL2, PARP12, CD68, ITFG1, NIBAN2, ID4, DPYSL3, SHBG, PGK1, HSPD1, RNF133, SPAST, TMEM150B,
PCGF3, GOT1, DCST1, BOD1L1, ALDH7A1, NFYA, WDR86, LAMA3, ATP6V1G1, ULK1, ZNF471, ATP1B3, PPP2R1B, TRPM5, DHRS7, NDUFA10, SIRT2, RAB38, TMEM72, FCAMR, VAMP8, MRPL16, RLN3, MYH3, SLC25A13,
HADHB, ZNF454, CHP2, PDIA4, FAM234A, CTDSPL, HOXA5, RP2, PEAR1, GGACT, RTTN, ARMC2, CCDC85A, CKAP2, LRP5, EEF1AKMT2, LPP, CMC1, SYTL2, TM4SF1, SEPHS2, CDHR1, ETHE1, TP53I13, SPTA1,
PIH1D1, CCDC126, NDUFA5, RASA4, PRELP, TMC5, HSD3B2, MRPL34, NIT1, SUCLG2, MRPL20, GGH, ECI2, TAF1C, ATAD2, SULF1, USP35, MIER3, LYPLA1, UBE2D2, TADA2A, GPR68, CCR4, AOAH, DDA1,
NDUFAF7, MRPS2, MLLT1, ZNF770, CA7, ZNF444, ZNF521, IL2RA, HMG20B, WNT11, COX6A1, ACAT1, SLITRK5, HDLBP, THOC1, TTC23, NDUFA3, SPA17, TRIM47, MPP4, CMTM7, ZNF175, PTGFR, RNASE6, ENPP2,
TPRA1, SH3D19, KIF2B, CCR5, SLC46A1, FERD3L, SYTL1, KRT15, RANBP6, TMEM242, ENDOV, PLCD4, MISP, VWA3A, NAT2, MEDAG, LAG3, RAB3IL1, PNKP, CASQ1, ANGPTL2, ST3GAL6, EHD4, RPF1, PRXL2C,
SH2B1, CHCHD7, FAM120A, ACYP2, LARP4, TMC7, DDT, HAUS3, R3HDML, DHX38, POMGNT1, MYOF, KRT26, ACSM3, CSTF1, BOLA3, MTOR, PAQR4, SPATC1L, PTGDS, ARL14, ESRP2, MYO7A, ZNF646, TPCN1,
TBXA2R, ABTB2, DCUN1D1, TERF2IP, CCDC159, CHCT1, IGFN1, ITIH5, ZNF597, HAS1, CHCHD2, LTV1, ADIPOR1, SELENOP, STAP1, NAGPA, JKAMP, TSTD1, DDIT4, SNAP23, TEFM, OCSTAMP, CASS4, SLC40A1, FAM13C,
PARVA, ATP1A2, LPAR4, CLMB, ACVRL1, AP4B1, BCAT1, NQO2, EFCAB14, TDRP, NUP42, CFAP141, ZFP62, IFT172, TRAF2, CRYAB, CITED1, ARID1A, METTL16, CAB39L, DTX1, VAMP7, PDHX, ENPEP, LDLRAP1,
NINJ1, CFAP74, GPR18, GPR150, EIF1AD, MYO1A, CD164, PLEKHH1, FAIM, APH1B, MYO1D, CCR1, TRNAU1AP, MECR, WDR35, TMEM107, KIF5B, TRADD, TMEM267, GPR143, EPCIP, AGBL4, ZUP1, TTC16, CEP290,
DNAH12, AHCYL1, NCR1, SCRN3, RFC2, ZSWIM4, SCYL1, ADAP2, PHACTR2, EIF2AK2, SLC25A17, ASTE1, NR1I3, SARM1, SOS2, ULK4, C2CD3, YIF1B, BRF2, OTUD4, CFAP107, C11orf97, PCDHB11, MRPS11, MRGPRX1,
BAZ2B, PTH, TEX55, KCNK15, PPM1H, ACKR5, KCNK6, CABLES2, ZNF32, TP53INP2, EGFL8, MPI, POU2AF3, BTBD9, FGD4, C5orf52, CABP7, EGFL6, ABCA5, EPC1, ATN1, LDAF1, UFD1, STEAP4, MRPL47,
LONP1, ODAD1, TEN1, DAZ2, FNDC8, PRELID2, CLDND1, PSAT1, FBXL9P, HDAC1, ARMC6, NUDT13, POM121L2, TCF15, B9D1, BAZ2A, TRIM56, CFAP126, PRRX1, ACE, ZKSCAN8, SLC35G1, DIO1, RAD23A, PPM1J,
ARMC7, ACTR6, FAM111A, ADAMTS4, TSSK1B, OR4C45, ZDHHC9, RNF34, PABPC1, IKBIP, CFAP54, SGO1, PBXIP1, SLC39A12, OCLN, HARBI1, CERK, ASPRV1, APP, LVRN, GRID2, DNAH14, LIPF, CCDC13, SLC20A1,
SOSTDC1, SNRNP48, SYNC, SAXO6, CALHM4, CNOT11, KCTD8, EPN3, CGRRF1, TTC21B, STK24, AMN1, RSPH3, SGMS2, RASAL3, IDE, ATP6AP2, EZR, EMC7, CXCL12, CCT8L2, AMBN, RAB3A, DRC4, POLM,
SUN3, STRIP2, EXOC2, PYROXD1, HEXA, SH2D4A, NGDN, SLC9D1, CD81, UTP6, MIMS1, OR1M1, MYOC, C3orf62, KCNQ1, GHSR, SPIRE2, LGALS1, ALKBH2, GALE, ARAP1, FBXL15, KRT27, CPEB1, LMAN2,
RABAC1, SLC25A30, DNAJC19, PLD1, FHAD1, SOX17, MYADML2, RIPK1, PLA2G7, LCORL, ZBTB26, DDX60, TRAK1, CNTFR, PNN, ESRRG, NHERF2, EHBP1, TBC1D22B, CNPY1, RPS6KA1, LAMTOR2, CREB1, IZUMO1, GALC,
PLEKHG3, SPATA2L, PARP2, CSRNP1, FBLN5, FBXW10, ERBIN, DMRTC2, ABCC10, COX4I1, CLTB, RABGAP1L, NME7, EIF3G, DDX19B, ITGA2, NKAPL, TIRAP, COL8A1, ATP12A, FAM180A, DENND2B, PPP1R3G, CYGB, OTUD6B,
PTBP3, CDH19, TNFSF12, ABCF1, TDP2, PNPLA7, BRF1, SLC17A4, CTRB2, PTGIR, PLAU, ING3, VEGFC, DQX1, DPF3, SFXN5, CYSLTR1, PIK3R6, CANX, APPL2, TSSK3, TSPO2, PCDHB2, CCDC154, AIG1,
ZNF322, PTCD3, SPATA18, SAXO4, TREML1, EIF3J, SAMD10, GPR151, SSTR3

Low expression (468):
KCNQ5, KAT8, NSD3, ADAM17, EBI3, TRHDE, GATA5, SEMA3C, CPNE8, SP4, OCIAD2, CHAC1, PTPN1, RPL30, EEF1B2, SNAP29, PDYN, SLC25A35, BMP3, HYAL1, PITX3, ZBTB7A, AARSD1, CD300C, CLCC1,
MFSD2A, CPB2, SOX6, YIPF5, FXYD7, AMT, RBM12B, PRPH2, TMPRSS7, RXRG, THAP2, SLC35A1, RCVRN, NME3, FLRT1, DNAJC21, COPZ1, UBE2K, BORCS5, IGSF6, LAS1L, RRAS2, GSTO2, TRIM39, IGF1,
SCN3B, UBQLN2, GTF2A2, FOXA1, CCND1, CISH, TRIM27, TMEM229A, ZNF790, ZAP70, PODNL1, FLRT3, SLC5A7, COL25A1, BPIFB4, PMS1, AKR1B10, BRINP3, USP12, CIC, HSPA13, SNRPD2, SLC12A7, OBP2B, RNF183,
SFRP4, EXOSC2, PIGY, EMC3, GPR4, MYO3B, GFPT2, BTBD3, CNTNAP3, DDB2, MMD2, FBXL16, PPP1R15B, KEL, CHD1L, ERCC8, CD180, KCNA5, CD163, THUMPD1, POLD1, USP19, LRRC19, EPS8L2, LIX1,
ATG10, PRDM1, SLTM, CNNM1, OSBPL11, ZSWIM9, PRRC2B, SESTD1, UTP18, WDR74, RAB11FIP3, ADAM12, APOA1, TNFSF13, GALNT18, HAUS2, PCSK1, TBX3, TSPAN10, NAV2, RTL5, PREX1, GRM7, ESPL1, HPCAL4,
RPAP3, RFX1, TOLLIP, PDE4B, SH3RF1, BCL11A, PTX3, NXPH2, BRIP1, SGIP1, CBLN2, CNGA4, NANP, GUCY1B1, PRKAG2, QPCT, RPL3L, ITGA11, FKBP5, KIFC2, NEURL4, SH3YL1, ZW10, TWF2, BARX2,
COMMD10, ERC2, FERMT2, TMEM9, PKN2, HTR1A, MED7, ZDHHC2, ADORA3, EIF4ENIF1, GNG2, SPRED3, FOSL1, SAG, CTXN2, CXCL2, LRRC57, MBD3L1, LOXL3, PSAPL1, KRT17, MED31, GSX1, PTPN6, COPZ2,
LDB1, IPO9, SRD5A1, VOPP1, TENT2, ZFP36, ALKBH4, MED1, EIF4EBP1, AHCTF1, IGFBP3, RNF151, SPCS2, DCAF7, KANK1, CDK20, CCAR1, CCDC116, UTS2B, AWAT2, PXMP4, GCH1, SLC1A2, CHRM4, NPEPL1,
CEBPE, SPMAP2, ZNF512B, SMCO1, PLEKHM1, DSC2, SPATA31G1, FBXL5, ART1, TESK1, DDR2, CDRT4, TAF1, MACO1, ABCB11, PLEKHN1, PRKG2, BDNF, PELI1, TMEM183A, PPP1R14C, GATAD2B, PCDHA9, PRKAR2B, NUP58,
ZHX1, POU3F4, ADAM19, TLR9, MASP2, TMLHE, LSM10, PSMA1, ZNF25, RSPO2, CDH4, RXFP3, TFAP2D, HPDL, FAM117B, ZNF706, PJA2, FAM53A, CWH43, TRAK2, RMDN2, DIS3L2, PLEKHM3, NPY, SOX12,
OR51I2, CELSR3, AVL9, SYNGR2, HCFC2, CLSPN, IL1RAPL1, GALNT14, OR51F2, GORASP2, OR6N1, C12orf56, ZNF711, TGFB1, PCDHGA11, RGL1, DUSP10, MRTFB, HTT, FERRY3, ANKRD52, HNRNPDL, DOC2A, SRSF3, PIK3C2G,
POGLUT2, NIN, GSTA3, KLK5, MVP, PCDHA5, KDM6B, TBC1D8, LY6H, CA11, FABP4, ZBTB16, PRR12, IFT56, SREBF2, MED19, NPC1L1, SMAD5, SETD2, SCN4A, ARID1B, SPIDR, PSME3IP1, RIMS2, SLC9A5,
PI4KA, BRCA2, AATF, SEMA4D, C9orf85, CPA4, R3HDM1, CSF3R, MCFD2, UNCX, CLDN8, RPS6KA6, ASCL1, SPAG5, SAMSN1, STC1, C19orf44, ILKAP, GALR2, SYNPR, CNOT3, TMEM138, PRSS50, PHC3, UBE2G2,
PDLIM7, SS18L2, MDFI, TAFA3, PITPNM3, RBM7, MDK, SUSD2, NOL4L, LRRC25, CLINT1, FANCL, DENND1A, IL17B, TMEFF2, VPS11, BCL3, EFCC1, LZTR1, PTP4A3, TMEM201, CWC15, KCTD21, KHSRP, BMP2,
PSMB8, DES, OPN1LW, PAXX, PTPRZ1, CALML5, NPHP1, GAS7, FZD2, PCDHA2, RASAL1, TRERF1, GPR17, MTMR6, ADCY6, STK11IP, SNX31, GJB3, ETFBKMT, RYBP, AGAP2, PLXDC2, LGALS12, ZNF239, ASNSD1,
CACNA1E, PLEKHA3, TEX38, SDK1, XRN1, MCUR1, RABEPK, OTULINL, CHMP6, CHRNA5, ANKRD39, LENG1, GFRA3, ACAD10, CD3D, ABCB4, DCX, EPB41L4B, TCF20, PLCZ1, TSSC4, ALOX12, SLC16A10, PCDHA11, SIM1,
CD5L, LRRC10, KDM5B, C21orf91, SLC27A5, KRT23, GMIP, TRA2B, CRYL1, PHRF1, MIOX, PNRC1, SPRN, BAK1, SHPRH, N4BP1, NDUFB10, SELENOO, SELP, RNF121, THNSL2, LHFPL4, MMP16, GNAO1, HEPHL1,
XRCC3, FOXK2, DGKB, CNTROB, PPP1R7, CD19, JCAD, CHSY1, AHSG, SPNS2, ADGRB3, ESS2, LIN9, MANSC1, ZDHHC17, PCCA, CHRM1, YKT6, SEMA3D, DHX33, IPO13, GASK1B, ANKRD27, GTF3C1, ING2,
RNF214, EPN2, GABPA, GRB2, CDC25C, ADH5, C10orf90, CBX7, PCDHA4, PCBP4, ZNF593, ARPC3, GALNT2, NTF3, ZFYVE27, EMP2, MDP1, ST6GAL2
